Organism: Homo sapiens
Source: Enrichr library BioPlex 2017
Set type: proteins that physically interact with the named protein or belong to its complex
Resource: http://bioplex.hms.harvard.edu/

Genes (16):
ENTREP1, LPAR1, CCDC107, SLCO6A1, LYPD3, FNDC5, SLC20A1, GALNT7, FUT1, GALNT6, PTGER3, PTGIR, IPPK, TCTN2, AOC3, SEMA7A

Gene list: SLC9A1
